microtubule plus-end
Homo sapiens, Gene Ontology annotations

The growing (plus) end of a microtubule. In vitro, microtubules polymerize more quickly at the plus end than at the minus end. In vivo, microtubule growth occurs only at the plus end, and the plus end switches between periods of growth and shortening, a behavior known as dynamic instability.

Identifier: GO:0035371
Synonyms: growing microtubule plus end; microtubule plus end
Parent terms: is a microtubule end
Child terms with annotated genes: cytoplasmic microtubule plus-end (2)
Aspect: cellular component
Evidence codes: IBA biological aspect of ancestor; IDA direct assay; IEA electronic annotation; IMP mutant phenotype; ISS sequence or structural similarity; TAS traceable author statement

Genes annotated directly (20):
- CDK5RAP2 (CDK5 regulatory subunit associated protein 2): is active in, IBA | located in, IDA PMID:26485573
- CKAP5 (cytoskeleton associated protein 5): colocalizes with, IDA PMID:21646404; IBA
- CLASP1 (cytoplasmic linker associated protein 1): located in, ISS PMID:23727231
- CLIP1 (CAP-Gly domain containing linker protein 1): colocalizes with, IDA PMID:12433698
- CLIP2 (CAP-Gly domain containing linker protein 2): is active in, IBA | located in, ISS; IEA
- DCTN1 (dynactin subunit 1): located in, IDA PMID:26972003; IEA
- DST (dystonin): located in, IDA PMID:19632184
- GAS2L1 (growth arrest specific 2 like 1): colocalizes with, IMP PMID:24706950; IBA
- GAS2L2 (growth arrest specific 2 like 2): colocalizes with, IMP PMID:24706950; IBA
- KIF18B (kinesin family member 18B): located in, IDA (existence overlaps mitotic cell cycle) PMID:21820309
- KIF2C (kinesin family member 2C): located in, IDA PMID:21820309; IDA PMID:23891108; TAS PMID:26323690
- KNSTRN (kinetochore localized astrin (SPAG5) binding protein): is active in, IBA | located in, IDA PMID:21402792; IDA PMID:26242911
- MAPRE1 (microtubule associated protein RP/EB family member 1): is active in, IBA | located in, IEA
- MAPRE3 (microtubule associated protein RP/EB family member 3): is active in, IBA | located in, IEA
- NCKAP5L (NCK associated protein 5 like): is active in, IBA | located in, IDA PMID:26485573
- NUMA1 (nuclear mitotic apparatus protein 1): located in, IDA PMID:26765568
- SLAIN1 (SLAIN family member 1): colocalizes with, IBA
- SLAIN2 (SLAIN family member 2): colocalizes with, IDA PMID:21646404; IBA
- SPAG5 (sperm associated antigen 5): located in, IDA PMID:21402792
- TUBA1A (tubulin alpha 1a): is active in, IEA

Genes annotated directly: is active in, IBA (5):
- TBCB (tubulin folding cofactor B)
- NCKAP5 (NCK associated protein 5)
- MAPRE2 (microtubule associated protein RP/EB family member 2)
- CLIP3 (CAP-Gly domain containing linker protein 3)
- CLIP4 (CAP-Gly domain containing linker protein family member 4)

Further genes annotated to more specific terms (2):
CLASP2, PDE4DIP
